Disease: Dowling-Degos disease
Species: Homo sapiens
Database: GenCC gene-disease validity submissions
Identifier: MONDO:0008371

Genes (4):
- KRT5 (keratin 5): supportive (autosomal dominant, Orphanet) PMID:16465624; definitive (autosomal dominant, G2P) PMID:16465624 PMID:20222933
- POFUT1 (protein O-fucosyltransferase 1): supportive (autosomal dominant, Orphanet) PMID:23684010
- POGLUT1 (protein O-glucosyltransferase 1): supportive (autosomal dominant, Orphanet) PMID:24387993
- PSENEN (presenilin enhancer, gamma-secretase subunit): supportive (autosomal dominant, Orphanet) PMID:28287404
